Set: macular degeneration
Species: Homo sapiens
Database: Harmonizome dataset HPO Gene-Disease Associations
Description: A retinal degeneration characterized by gradual deterioration of light-sensing cells in the tissues at the back of the eye; symptoms include vision loss. (Human Disease Ontology, DOID_4448)
Link: http://compbio.charite.de/hpoweb/showterm?id=HP:0000608
Set type: phenotype
Association: gene-phenotype associations by mapping disease genes to disease phenotypes
Measurement: association by data aggregation

Genes (27):
ABCA4, ABCC6, AIPL1, ALDH3A2, ATXN7, BEST1, CDH3, CLN3, CNGB3, CST3, ELOVL4, FBLN5, NR2E3, PAX2, PITPNM3, PPT1, PRCD, PROM1, PRPF31, RAX2, RLBP1, RPGR, RPGRIP1, SEMA4A, SPG11,
TIMP3, ZFYVE26
